GO term: SUMO binding
Species: Xenopus laevis
Database: Gene Ontology annotations
Description: Binding to the small ubiquitin-like protein SUMO.
Identifier: GO:0032183
Parent terms: is a ubiquitin-like protein binding
Aspect: molecular function
Evidence codes: IEA electronic annotation

Genes annotated directly (2):
- tdg.S (thymine DNA glycosylase S homeolog): enables, IEA
- uspl1.S (ubiquitin specific peptidase like 1 S homeolog): enables, IEA
